Organism: Homo sapiens
Source: Enrichr library GO Biological Process 2026
Set type: genes annotated to a Gene Ontology biological process
Resource: http://www.geneontology.org/

Genes (60):
AGR2, AKAP5, AKT1, ARF6, ARHGEF16, ATP2B4, CD81, CIB1, CLIP3, CNPY4, DLG1, DPP10, DSG1, DSG3, EFCAB7, EGFR, EPHA2, EPHA3, EPHB2, FYN, GPER1, IFNG, ITGA3, ITGB1, KIF5B,
LGALS3, LRP1, NECAB2, NKD2, NRXN1, PDPK1, PDZK1, PGRMC1, PIK3CA, PIK3R1, PKP1, PLS1, PRKCE, PRKCH, PRKCI, PRKN, PTPN9, RAMP3, RANGRF, RHOG, SLC5A3, SORBS1, SPTBN1, SQSTM1, STAC,
STAC2, STAC3, STX3, STX4, TNF, TNFAIP6, TREM2, WNK3, ZDHHC5, ZDHHC8

Gene list: Positive Regulation of Protein Localization to Membrane (GO:1905477)
